# hereditary spastic paraplegia 13

Organism: Homo sapiens
Source: GenCC gene-disease validity submissions

Genes (1):
- HSPD1 (heat shock protein family D (Hsp60) member 1): moderate (autosomal dominant, Ambry Genetics); strong (autosomal dominant, Labcorp Genetics (formerly Invitae)) PMID:10677329 PMID:11898127; supportive (autosomal dominant, Orphanet) PMID:1189812; strong (autosomal dominant, PanelApp Australia) PMID:11898127 PMID:17420924

Identifier: MONDO:0011532
